Set: medial subdivision of area 10
Species: Homo sapiens
Database: Harmonizome dataset Allen Brain Atlas Prenatal Human Brain Tissue Gene Expression Profiles
Set type: tissue
Association: gene-tissue associations by differential expression of gene across tissues
Measurement: gene expression by microarray

High expression (1640):
ZNF620, CLRN3, DAPK3, OR9Q2, ACTL7B, ODAD1, SLC4A2, PCYOX1L, MTA1, TIGD1, LINC01556, UBE2R2, GAFA1, DIRAS1, RNF103, CHST10, SSMEM1, CLCN7, MGC27345, LINC02873, FLJ45248, BAZ1B, SERBP1, NAIP, SPRN,
MOB3A, CCDC137, TOP3B, KLRG1, LOC100133150, CD2BP2, ZNF609, PAK2, MEAK7, AP5B1, TUBB4A, CDYL2, RTP5, KCNC4, SPDYE2, FOXK2, LINC00663, AKT1S1, MYH4, POGK, PPP1R9B, TADA2A, RPL7L1, TUBB2B, PCF11,
UBN1, LINC01002, KRABD3, TMEM201, SPANXN2, BRSK2, GSK3B, RAB11B, SLC12A6, GGA3, FBXL20, LINC00265, ATP4B, SCAMP5, KRTAP3-2, OR8J3, OR4D9, POLDIP3, CEL, TNIK, LINC01000, AMER3, TRABD2A, RGS9BP, LOC643923,
TGFB1, USP31, LOC729088, LINC00997, ARSA, ANHX, LOC90784, POM121B, PI4K2A, TRARG1, DCC, PCDHB17P, LOC100288893, CLEC4E, IGF2BP2, PIP4K2A, SOCS7, TRAPPC9, MIEF1, BRI3BP, GLYCTK, IL12RB1, NXPE2, ATP8B2, FBXO48,
LPCAT3, ZGPAT, HYLS1, KRT32, ATP2A1, KANSL1L, SNAPC2, LTO1, EHD3, LOC441124, OR2Z1, EDC3, CSNK2A3, PA2G4, ISG20L2, MARK4, OR6T1, ZNF663P, CLPB, ZMAT3, AKAP8L, IFITM5, RPL13P5, TENT5B, GDPD1,
LOC100132261, TEX12, DCHS1, MORC2-AS1, ADAMTS17, NUDT8, RAB3D, CFL1P1, OR5M8, CRACR2A, ALKBH5, CASP2, ZNF8, NR1I2, LOC100127886, SPRR2C, GANC, KTN1-AS1, SGPL1, CXCR5, HEATR4, DLST, DCAF5, LETM1, CAMKK2,
BLOC1S3, NAV1, CHPF2, TMEM92, LINC00239, CEACAM21, ZNF629, ATAT1, ARHGEF18, TRIO, TTBK1, RALBP1, SHB, PSMD1, IMMT, DGCR2, CICP22, PRDM15, PNKP, PALM3, EPHB2, KRT31, MCM3AP-AS1, LINC01001, MTRFR,
IKBKG, KDM4A, COG1, ARHGAP35, RBFOX2, TANGO2, LOC730234, RPAP1, MGAT1, ABHD2, CRAMP1, LOC645937, UBAP2, NPRL3, FAIM2, PML, TMC2, R3HDM2, CPSF7, RNFT2, ESR2, GNAO1, ITGB6, OR6C75, ALKBH3,
CADM4, ZSWIM4, DPF3, AHDC1, CLK3, OR9G4, AFF3, HAGLR, PSMD11, PDCD11, UNC13B, SMARCD1, DUSP18, RAD54L2, BRD10, PRR12, PLAC8L1, VPS39, SP9, CASC3, CYB5R5, AMER2, MBOAT7, LARS2, GNB1,
ZP3, GABRA3, LRRC55, ARL10, LDB1, GATD3, SMARCC2, LOC646999, KIF3C, FGD2, UBE2Q1, NDRG3, SOX12, KCNJ3, TRAPPC12, DNM2, CELF1, LINC00938, KDM4D, GPR161, EHMT1, LSS, GOLGA3, ARHGAP1, PEX14,
CYP4B1, CLRN2, RTL6, LRRC27, SPRYD3, SPRR2D, ELAVL3, METTL2B, MSTO1, GON4L, PRDM4, NANOGP1, GMEB1, TAS2R39, RGSL1, LOC145783, CLMP, MTCL2, SH3GL1, EXOSC6, MPV17L2, MKNK1, SETDB1, CAMK1G, EIF3B,
FSAF1, LBX2, MAP1S, SLC38A9, TSPYL1, TMEM8B, PHF12, UBE3B, LOC100132304, MNT, ADAR, DNAJC18, TXNDC16, CTIF, BRD3, EMC1, WDR72, LINC01098, LRRC8A, NR1H4, PXMP4, MIR205HG, TMEM31, POMZP3, APC2,
NCR3, NOP14, CPNE8, RECQL5, PDZD7, PBX1, SPRR2E, FNBP1, DPP6, FAF1, AKR1B10P1, SGMS2, SH3BP2, SRM, KANSL1, EMSY, CAP1, DOP1B, KAT14, CRYBB2P1, EIF2AK1, STRADA, ZNF335, CLDN20, ZNF174,
DDA1, CROCCP2, BATF2, LINC00115, TMEM94, TRIM8, LMTK3, GSPT2, BSN, TMPRSS6, NEDD9, NCAM1-AS1, LMAN2L, IWS1, ZNF785, TECPR1, BCORL1, LINC03122, NME3, GTF2A1, GPC2, NALF2, CTTN, SLC38A7, NDUFAF3,
KRT33B, HP1BP3, KRTAP10-1, ZBTB45, TRIM64EP, FAM193A, DIDO1, EFCAB3, CABIN1, ZNF827, NCAM1, DLK2, TRAF7, SCAND1, USP32P1, DUSP4, FLII, AGO2, ELAC2, THAP8, ANKRD52, SARS2, FN3K, NAT10, SLC35E1,
SLC25A22, ZNF557, AGRN, COG4, MYO19, LOC100128108, GAS2L1P2, ATCAY, LINC01003, DNM1P46, ZNF234, SCFD2, PRSS48, FLRT1, IL17C, SSH1, HECTD3, CIZ1, HOXA11, RAB5C, C12orf43, EXOC3, WBP11P1, OTX1, KCTD10,
TDRD6, ACIN1, VANGL2, BHLHA15, EXOSC10, B3GALT1, ZNF517, USP42, EPS15L1, PRR13P3, RTL8C, IGSF8, TCAP, MAP3K3, TCAF2, CHST12, DIP2A, LOC284242, ZBTB24, RNF24, ERMAP, YBX3, XRCC5, HID1, NMNAT2,
ADGRE2, ANKRD11, MED16, LOC729839, DMWD, SLC10A3, CMIP, OR8D2, NKIRAS2, FZD4, CLIP2, ALDH8A1, LINGO1, TRIM71, RMC1, LOC441454, CEP170P1, TMEM200C, PACS1, LCK, GLRA2, KATNB1, ALB, LOC202181, KRT13,
CENPBD1P, ZNF528, TCF25, ZNF454, USB1, RANBP2, GNS, SCAMP3, BABAM2, LOC100294362, IP6K2, ANKZF1, EPB41L3, RNF138, SLC23A2, ERAL1, NR1D1, RRP12, FAM47C, NFKBIB, PPP1R18, MAP7D1, ZNF132, LRIG2, C1QL4,
SP2, LRFN3, NME6, GRINA, BUD23, ZFPL1, SMG7, POU6F1, RP9, UTP20, SFPQ, PLPPR3, SLC25A51, FEM1A, TRPV1, MRPS11, PABPN1, BAAT, LBP, GSK3A, CHD6, AFF2, STIM2, RBBP8NL, SERPINA5,
HIP1R, MLYCD, KLF7, STAT2, BPIFB2, USP11, VPS35L, ZZEF1, SRR, ATP13A1, KLF6, SMARCA4, RBM6, RAB2B, MECP2, TNRC6A, POU5F2, PEMT, DLGAP4, OTOA, USP10, MAST1, ARHGAP33, WBP11, KCNE1,
TRIM51, SLC7A6, VSTM2L, MMAA, INTS4, ZNF570, SLC35D4, AATF, AP2A1, WFDC12, PHLDB1, PABIR1, PFDN6, NLRC5, NOL10, CHRNB2, SLCO4A1, MANSC4, HIRA, KDM5D, BCL9L, RTL8A, ZNF3, CACNG7, SEPTIN3,
FLJ16124, MORC2, LRSAM1, ATN1, DCTN1, MST1R, SLC34A3, PID1, SPRR2A, HSD17B7, PRKAA1, SGTA, DNAJC30, CD300E, MAMLD1, NAPA, NCOR1, CLK2P1, OR5K1, ZMAT2, PIK3CD, PDE6H, IFT172, AP1G1, RTL4,
GORASP1, LSM14B, CFAP68, LOC100130507, WNT3A, CCL27, ATXN2, LCA5L, LDOC1, ZNF549, EXOC7, HTT, NFIX, REPS1, REDIC1, LMX1A, MYADML2, TP53INP2, GMPPA, ESR1, UBE2L3, SIN3B, YY2, IQCN, LOC100129321,
SNX29, PRXL2A, SF3A2, SEMA7A, TNPO2, DGAT2L6, BCAS3, NUDT6, NCAN, TTC28, DIAPH1, UBE2L6, ZNF823, DMP1, ZNF605, ZFYVE1, LOC389895, NF2, LCP2, DEFB130A, YTHDF1, ZNF506, UBE4B, FAM47A, TCERG1L,
LRRTM2, CCR7, EHMT2, SMCO3, HCFC1, KCNC3, ZNF252P-AS1, DPYSL3, RNF170, PTGES2-DT, GPR45, CTSG, NAA40, CSNK2A1, UBE2O, SRP72, FAM124A, NCKAP5L, AP4B1, ADAMTS14, DGKI, ZNF510, PSMD2, GEMIN7, CTNNBL1,
OR8K5, ZNF544, SF3A3, G0S2, GJB1, PCDHGA5, TMPRSS2, IPO9, ZC3HC1, IRS2, ZNF646, GTF2H5, LOC100131510, CROCC, SUSD1, CATSPERG, DNAJB5, CSRP2, KCNE4, ZNF490, KIFC2, GRIN2C, CABYR, BAGE4, RALGDS,
SLC12A8, IGF2, CBL, TRAF4, NXF1, SLC6A5, EMC8, CARM1, NAF1, SPATA31D1, HSP90AA1, DNAJC17, DDX24, ZBTB49, TIAM2, PSMA5, RAVER1, HSPA4, KDM1A, PLSCR3, ALG9, UBE3C, UBL7, CENPBD2P, ICA1L,
RP9P, TOP3A, CAGE1, CNOT12, ZNF607, ZNF34, TCEAL2, C20orf202, LINC01590, FAHD1, PDE4D, GPR12, CTNND2, ZNF562, CGB2, IHO1, SEMA3B, ZNF836, DFFA, PPA2, ZNF37BP, CHMP2A, SAMD14, OR1E1, B3GALT6,
CHD8, EIF4A1P6, SHKBP1, RGPD4, ZNF184, CLPTM1, CCDC120, KHDRBS1, PIGG, ADCY10, CXCL2, TNFRSF25, DEFB129, TMEM44, BYSL, WDR46, GAREM1, SOS1, TPM4, GOLGA2P5, CBX1, UBE2H, NOC4L, RNPS1P1, ZNF391,
RBM43, REXO1L1P, RPP38, BPHL, PTPRD, TBC1D30, LOC729164, STARD3, TK2, RNPS1, PRDM2, FBXO46, ZNF70, RNF44, MPHOSPH8, ZNF462, NSD2, ABCA1, CARS1, HPDL, AURKC, DTD1, AHNAK2, CLASRP, SCAF1,
ELMO1, XPO6, NSUN5, HARBI1, SPEN, CLN8, RER1, DSEL, VPS8, ST6GALNAC4, SART1, ZER1, KLHL10, ZNF576, ALDH3A1, LRGUK, ZBED3, DHRS1, ACP4, FOXA2, MED18, CD27-AS1, NSFL1C, STK32B, CRYBB2,
G6PD, AMIGO3, OXSR1, GLYATL1P4, SMCO2, ZMIZ2, CARD14, MXD4, RNASEK, ZNF665, BAX, ZNF773, KRT24, CLDN9, PHF2, UBA1, CTDP1, PRKAB1, HCCS, API5, SLC35F6, PDE1C, LOC100288570, MATN1-AS1, AP1B1,
TAF6, PVT1, EVPL, BPI, ZBTB17, RNF222, WASHC2A, FARSB, LOC100132319, RAD23A, HDAC6, VDAC2, ARFGEF3, ATP1A3, C8orf88, SF3B3, OCRL, ILF3-DT, GIGYF2, BASP1, SLC25A28, IMPG2, FSTL5, METTL9, FAM217B,
DPEP3, OR52H1, KCNAB2, IFFO1, GTF2I, SLC6A10PB, LOC728613, METTL6, NRF1, GBF1, FOXRED2, STEEP1, TRIM36, DOK3, GPATCH1, POLR3C, C14orf119, DCAF11, C6orf89, CDK5RAP3, ZNF250, CRYZL1, PPTC7, CIB4, EPHX3,
GIT1, CDK11B, SETMAR, TBC1D17, ACER2, GPSM1, ZNF426, INTS12, ADAM19, CRACD, NCOR2, FTO, SPNS3, CALML6, CES2, PHRF1, GALR3, NOC2L, RRH, ESS2, C8orf82, NOM1, XPR1, BEST2, ACTRT2,
ZNF585A, NISCH, CNKSR3, IREB2, OBSCN, WFDC8, LONP2, DEPDC5, CICP26, GADL1, PKLR, NFATC2IP, NAPRT, RAPGEF2, PITX3, MATCAP1, LMO4, TALDO1, VNN1, INHBE, ZNF747, FAAP100, GPD1L, CNOT11, LOC645195,
NUDT18, SAP130, GRPEL1, PLEKHM3, MRRF, PSMD7, PCOTH, LINC01102, PLPBP, SUGP2, SLC37A1, ELMOD2, CTF1, EFCAB5, LRRC4, AP3B2, BRME1, BCL11B, AKAP4, PNLDC1, FXYD2, MTX1, HSPA6, A4GNT, SMURF1,
RNF8, YJU2, PYGO2, CSNK1G1, ODAD3, CBLL2, C6orf62, VWA1, OGFOD1, KIAA0087, SLC9A1, NEUROG3, SYNDIG1, SLC46A1, KDM6B, GDI1, IL24, PPT2, GMDS, RBM15B, WDR47, TMEM143, DSCAM, WIZ, CNIH3,
ADPRHL1, ZNF134, ATXN7L3B, TRIM42, COL6A3, SHBG, HOXD1, MBNL1, LOC100131471, ARHGDIB, DRAXIN, XXYLT1, ENC1, SPRR1A, MRPS34, LRRC74B, SLC5A11, SZT2, COQ10A, HSPA12A, AADACL3, SSX3, UBE2G2, LINC00174, LOC100132005,
MAP4K4, MUL1, VHL, KLHDC7A, SCAP, BORCS8-MEF2B, NHSL1, TAF3, CD99L2, PCYT1A, KRT14, SEC14L5, EIF2S3, TRPM5, ZP2, NR5A1, NDUFS7, MGC15885, ZNF883, KDELR1, ZKSCAN5, TMEM139, RPS6KA2, DDX42, ALG12,
LOC644794, EIF4G2, ZNF653, DLEU2, CPT1C, PAFAH1B1, HS3ST2, BGN, KLK11, LOC401357, CREBBP, NYX, DHX8, SPATC1L, MARS2, ITPA, RNF32-DT, MANBA, USP19, PSMB2, CTAG2, STKLD1, HNRNPUL1, LINC01587, SLC25A27,
ZNFX1, PMS2P3, ASRGL1, HGS, TFIP11, MTCL3, LIMK1, ULK1, ZKSCAN8, TMEM121B, COQ8B, SOX11, PCGF2, CTAG1B, LOC401098, KCNJ6, LINC01554, ACTR1A, MPZL2, SIX5, C17orf107, C9orf78, PINX1, H3-4, KDM5B,
CTCF, EIF3D, NLGN2, DNAJB12, RPL23AP82, APOBEC3A, DBP, ALMS1P1, GAK, OR3A2, ZNF558, PRR27, GUCY2D, MRPS35, SLC43A2, NECTIN4, SIAH3, TMEM185A, MYL2, LOC644450, RANBP3, PPM1F, SAMD4B, GAB3, KRT34,
GRAMD4, CCN3, ST8SIA2, CNIH2, SNRNP70, SARM1, FAM135B, C19orf44, TPRXL, ZFYVE27, DDX39B, TBP, ADAMTS9, ANKRD13C, FADS2, HDLBP, AFDN, CNDP1, MOSPD3, PIGW, LRFN2, OTOR, ATG4B, JAKMIP1, NRIP1,
PICALM, VPS13D, LCE4A, TRMT9B, ZC4H2, MED22, VARS1, SNX29P2, SGCB, CCDC81, SNUPN, ZNF627, KRT33A, OLFML1, ZFP69B, ADGRL3, RNF38, PRDM7, C17orf100, CCDC185, AARS1, ANAPC5, ZNF573, PEX39, TMEM127,
SYTL3, GOLGA2, SLC12A9, ENDOG, PTPN23, OSMR, PRDM12, RRN3P3, OR5K4, AOC3, BCAR1, HYOU1, ZFYVE19, AKR1C1, TUBB3, KIAA1143, CDC42BPA, RPUSD2, SCNN1G, MILR1, DBNDD1, CSTPP1, ABCD2, NR2F2-AS1, FLJ40712,
ARID4A, COPG1, GLE1, GPR35, LINC00593, ACTR3BP2, AMBN, CPLX1, E2F4, OR8U3, GOLGA2P11, CHRNB1, CCDC183, C8A, HOXC12, MAK16, ST7-AS1, SMAP2, CDKAL1, EIF2B5, DPYSL4, DDX31, ZNF354C, RBBP9, HDGFL1,
SIRT7, CD3E, TBC1D27P, TSPAN14, KRABD2, PHC1, COLGALT2, PLK3, NOL4L, MLLT6, EIF4H, RASSF1, ZNF589, ZFP64, ANO4, RPLP2, TSLIG3A, PLPP6, ARX, HOXA6, TRHR, DYNC1H1, THEM6, SCRT2, POFUT1,
CARD6, IK, WDR48, FAM90A1, CAPN6, FDFT1, MED19, CPM, KRT3, MIR600HG, PPIL2, TMEM179, SLX4, RAX2, MAPK8IP1, ATP6V0D1, TRIM46, RSKR, S100A14, SUFU, OBSCN-AS1, CA1, TBC1D10A, VPS37D, PRSS23,
PPP1R21, FBXO24, N4BP1, TNFSF11, POLR3D, ZNF418, BAG6, ACVR1B, BRD4, FOLR3, RBM4B, ALDH9A1, ADAM23, WDR6, GTF2H4, PLXNB1, LDAF1, COQ9, PSMF1, WDR20, PES1, TUBBP6, PLEKHA3, RNF216P1, DGAT1,
VIRMA, SSTR5, MASP1, LIMCH1, TBC1D31, HOXB4, CNKSR2, BTRC, C4BPB, ANKRD44, ARHGAP8, NAV2, BECN1, ZFYVE26, ZNF623, HGD, PPP2R5D, MNMIP1, LOC650157, CLDN1, KIAA0319L, GATA2, CHAMP1, GPATCH4, ZNF350,
DOLPP1, DNAAF10, ARRDC1, SIL1, RXYLT1, UBTF, FHL3, ARHGEF9, MTCH2, BLK, PYM1, KCNJ11, ACKR1, TENM1, VPS33B, ZNF331, LOC392264, RABL2A, ERICH1, PPRC1, DUSP14, AAR2, TRIM11, PTCD1, LANCL1,
ZNF235, TRIM65, CNTN5, FIBP, ZKSCAN1, STRN4, MAPK12, CFL1, PRPSAP1, ANKMY2, SHTN1, MON1A, COA7, LRRTM1, RBFOX1, COPS6, VAC14, HECW1, MVD, FBN3, PIGU, NOL9, NOP9, CASTOR1, GUSBP3,
FKBP15, TMEM138, DLG2, C14orf93, TMPRSS4, NRBF2, GTF2IRD1, LOC646548, ZNF114, TUBA3D, LINC02210, ZNF777, ZNF512, IRF2BP2, KHDC1, SOX15, KRTAP4-8, LY9, TBCC, MROH2A, TMEM167B, FLVCR1, ZRSR2, ECD, LOC284912,
TLNRD1, MICALL1, ABHD16B, KDM5C, ZC3H18, DYDC1, RRP1, STXBP2, NELFCD, LAMC3, TCOF1, SUGT1P1, PIAS4, FBRS, ZNF496, LINC00479, PI4KB, COL6A1, CSNK2A2, LIG3, C4orf33, MARCKSL1, LBH, GPR25, PCNX1,
HSF1, CSRNP2, HNRNPA0, MTG2, MON1B, LOC100147773, SDK2, PCDHB2, AMBRA1, RBM17, PRR3, ELOVL6, HMGXB3, ZNF778, EXD3, LRFN1, LINC00242, HIF3A, LOC401052, TEX10, CERCAM, ASB16-AS1, PSMD3, MS4A1, ARID3B,
CKAP5, RCOR2, TMEM62, CXCL6, TNPO3, PATL2, TYRP1, DPYSL2, MIPEP, B4GALT7, MLLT3, ARPC3P3, LRRC3B, LOC150776, CNOT3, CFAP184, ACOX3, SAP30BP, ORC5, NCDN, UBL4B, DNAJC16, FRMD4B, CPPED1, LOC554174,
MIEN1, KCNU1, MAP4K1, RUSC2, SMS, MTF1, TSLP, ZNF677, SEC61A1, C1orf159, PHKG2, ZNF568, CHMP4A, ZNF524, IL19, MIDN, RFX1, MMRN2, RBP5, CCL14, CEP250, TNFRSF9, ZNF580, EEFSEC, LRRC26,
TAPT1, NFKBIA, NCK2, CERS1, TNK2, ADARB1, RETSAT, SMA4, EPHB1, CLK2, RANGAP1, SETD4, LIPJ, PGM5, APBA3, BRD2, ABHD11, ZMYM3, HNRNPAB, KCNT1, MC3R, UTP11, LCE5A, IGLON5, LRRC66,
MMGT1, MICALL2, OR2K2, HBEGF, LOC100240734, COX19, OSBPL2, FYN, CDC123, ACOXL, ENO2, STAG3L4, HYAL1, ZNF648, LIF, ZNF233, FAM228A, STARD5, SPPL2B, OAS2, NFKBIE, GUSBP2, PYROXD1, SLAMF1, SYP,
GTPBP1, KLF13, QDPR, DNAJC2, ZNF224, JAKMIP2, XIST, FEZF2, PSME3, DNTTIP1, HNRNPU, LINC03040, PLXNA2, PHACTR4, CSNK1E, TLE3, GDPGP1, LMLN, ATG4A, JMJD7, CSNK1G2, WDR37, ZDHHC9, KIF21B, TBC1D22A-AS1,
CUL9, KNCN, TSACC, BRD1, IFT54, PPP1R8, TCHH, ATF5, EDN2, POLE, KDM2B, MPND, USP27X, C1orf21, TEX261, NPDC1, WDR82, TMUB1, TRPC2, ZNF616, APOA1, HGFAC, BEND5, TXNRD2, RNF10,
IL23A, DGUOK, KPNA1, ZNF319, EIF4A1P4, LRRC37A4P, FZD3, KBTBD13, STARD7, LIM2, SLC67A1, KIF5B, ZNF768, USP4, PDPK1, NFRKB, KAT6A, WNT9A, DMAP1, PRECSIT, NKX2-6, GPR19, ITGAL, OR13C4, TACC2,
TTLL12, RASSF2, WIPI2, POLG, NSDHL, NUDC, SPTAN1, CACNA1S, LINC01061, PTMA, SEMA4C, MMS19, ERVV-1, MTHFD1L, KHSRP, PTH, LOC148413, CNDP2, GVINP1, OS9, PLCG1, INPP5K, CBLL1, SLC8A3, LINC00294,
IGF1R, CCDC9, DCLK2, TUBGCP2, UBALD1, FAM25A, RPRM, CPNE1, RPTOR, RBM19, UTS2, SCYL1, TSPAN32, DNAJC28, EZH1
